Organism: Xenopus tropicalis
Source: Alliance of Genome Resources disease annotations
Evidence codes: IEA electronic annotation

Associated genes (1):
- alg8 (ALG8, alpha-1,3-glucosyltransferase): implicated via orthology, IEA based on ALG8 (Hsa)

Disease: polycystic liver disease 3
A liver disease characterized by the development of multiple liver cysts that usually becomes apparent in adulthood that has material basis in heterozygous mutation in the ALG8 gene on chromosome 11q14.
Identifier: DOID:0060976
Synonyms: PCLD3; polycystic liver disease 3 with or without kidney cysts
Parent terms: is a polycystic liver disease
